# GOBP_POSITIVE_REGULATION_OF_XENOPHAGY

Organism: Homo sapiens
Source: MSigDB 2026.2.Hs, GO biological process

positive regulation of xenophagy

Members (5):
- IRGM (immunity related GTPase M)
- LRSAM1 (leucine rich repeat and sterile alpha motif containing 1)
- OPTN (optineurin)
- RNF31 (ring finger protein 31)
- TBK1 (TANK binding kinase 1)

Exact source: GO:1904417
